TNFSF10 (Homo sapiens): relations recorded in curated interaction databases

TNFSF10 interacts with ACP5 (IntAct/BioGRID/HPRD) [PMID 16169070]; CASP10 (IntAct) [PMID 12198154, 23678861]; CASP3 (BioGRID) [PMID 23703388]; CASP8 (IntAct/DIP/BioGRID) [PMID 10894160, 12198154, 16554480, 16801533, 19427028, 19432816 and 10 more]; CCZ1 (BioGRID) [PMID 33961781]; CCZ1B (BioGRID) [PMID 33961781]; CFLAR (IntAct/BioGRID) [PMID 19432816, 20097879, 21459798, 21525171, 21822306, 22266862 and 1 more]; CFTR (IntAct) [PMID 35156780]; CUL3 (IntAct/BioGRID) [PMID 19427028, 25551360]; FADD (IntAct/DIP/BioGRID) [PMID 10894160, 12198154, 16554480, 16801533, 19427028, 19432816 and 8 more]; FOXO3 (IntAct) [PMID 27451907]; HHEX (IntAct) [PMID 33179750]; IER3 (BIND/IntAct) [PMID 15451437]; IRF2 (IntAct) [PMID 33179750]; IRF8 (IntAct) [PMID 33179750]; IRX5 (IntAct) [PMID 33179750]; KLF15 (IntAct) [PMID 33179750]; KLF17 (IntAct) [PMID 33179750]; KLF2 (IntAct) [PMID 33179750]; KLF3 (IntAct) [PMID 33179750]; KLF4 (IntAct) [PMID 33179750]; KLF7 (IntAct) [PMID 33179750]; MAZ (IntAct) [PMID 33179750]; NOMO1 (BioGRID) [PMID 33961781]; NR5A2 (IntAct) [PMID 33179750].
TNFSF10 interacts with ONECUT1 (BIND) [PMID 14988562]; PAK1 (IntAct) [PMID 25843002]; PEA15 (BioGRID) [PMID 19432816]; PPP2CA (BioGRID) [PMID 25551360]; RBM42 (BioGRID) [PMID 33961781]; RBM48 (IntAct/BioGRID/HPRD) [PMID 16169070]; RIPK1 (BioGRID) [PMID 19432816, 22585859]; RMC1 (BioGRID) [PMID 33961781]; SOCS3 (BioGRID) [PMID 21308719]; SOX14 (IntAct) [PMID 33179750]; SP4 (IntAct) [PMID 33179750]; TAF1 (BIND) [PMID 12808131]; TNFAIP3 (BioGRID) [PMID 22585859]; TNFRSF10A (IntAct/BioGRID/HPRD) [PMID 9082980, 10549288, 10894160, 19427028, 20103630]; TNFRSF10B (BIND/IntAct/DIP/BioGRID) [PMID 9311998, 9325248, 10542098, 10549288, 10894160, 11094155 and 15 more]; TNFRSF10C (IntAct/DIP/HPRD) [PMID 9325248, 9613612, 20103630]; TNFRSF10D (IntAct/DIP/BioGRID/HPRD) [PMID 9382840, 9430226, 20103630]; TNFRSF11B (HPRD) [PMID 9520411]; TRAF2 (BioGRID) [PMID 22585859]; WT1 (IntAct) [PMID 33179750]; ZDHHC17 (IntAct/BioGRID) [PMID 24705354]; ZNF710 (IntAct) [PMID 33179750].
TNFSF10 is in a complex with TNFRSF10B (CORUM) [PMID 27542249].